Organism: Rattus norvegicus
Source: Alliance of Genome Resources disease annotations
Evidence codes: IEA electronic annotation

Associated genes (1):
- Card11 (caspase recruitment domain family, member 11): implicated via orthology, IEA based on CARD11 (Hsa)

Disease: immunodeficiency 11A
A severe combined immunodeficiency characterized by defective intracellular signaling in T and B cells, increased numbers of transitional B cells, hypogammaglobulinemia, decreased numbers of regulatory T cells and defects in T-cell function that has material basis in homozygous or compound heterozygous mutation in the CARD11 gene on chromosome 7p22.2.
Identifier: DOID:0111957
Synonyms: CARD11 deficiency; CARD11 Immunodeficiency; IMD11; IMD11A; immunodeficiency 11; SCID due to CARD11 deficiency
Parent terms: is a autosomal recessive disease; is a severe combined immunodeficiency
